Organism: Mus musculus
Source: CellMarker 2.0
Tissue: Ventral posterior hypothalamus (VPH)
Condition: normal

Marker genes (2):
- Drc12 (dynein regulatory complex subunit 12): experiment (PMID 33119507)
- S100a6 (S100 calcium binding protein A6 (calcyclin)): experiment (PMID 33119507)

Cell type: Ependymal cell, Ventral posterior hypothalamus (VPH)
Cell Ontology: CL:0000065
Papers: Cellular taxonomy and spatial organization of the murine ventral posterior hypothalamus. eLife 2020 (PMID 33119507)
